Organism: Mus musculus
Source: MSigDB 2026.2.Mm, GO biological process

Members (272):
Abcg2, Acaca, Acacb, Acat1, Acly, Acot7, Acsl1, Acsl4, Acsl5, Acsl6, Acss1, Acss2, Ada, Adal, Adcy1, Adcy10, Adcy2, Adcy3, Adcy4, Adcy5, Adcy6, Adcy7, Adcy8, Adcy9, Adcyap1,
Adcyap1r1, Adk, Adora2b, Adsl, Adss1, Adss2, Afmid, Ak1, Ak2, Ak3, Ak4, Aldoa, Ampd1, Ampd2, Ampd3, Antkmt, Aprt, Aspdh, Atg5lrt, Atic, Atp5f1a, Atp5f1b, Atp5f1c, Atp5f1d, Atp5f1e,
Atp5if1, Atp5mc1, Atp5mc2, Atp5mc3, Atp5me, Atp5mf, Atp5mg, Atp5pb, Atp5pd, Atp5pf, Atp5po, Atpsckmt, Bckdk, Bcl2l1, Bcl2l13, Cartpt, Coasy, Cox11, Cox6b2, Dcakd, Dck, Dguok, Dip2a, Dlat, Dld,
Dlst, Dnajc30, Ednrb, Elovl1, Elovl3, Elovl4, Elovl5, Elovl6, Elovl7, Eno1, Entpd1, Fam210b, Fam3a, Fasn, G6pdx, Gart, Gcdh, Gmpr, Gmpr2, Gmps, Guca1a, Gucy1a1, Gucy1a2, Gucy1b1, Gucy1b2,
Gucy2c, Gucy2d, Gucy2e, Gucy2f, Gucy2g, Guk1, Haao, Hnf1a, Hpca, Hprt1, Idh2, Ido1, Ido2, Il4, Impdh1, Impdh2, Kmo, Kynu, Ldhc, Ldhd, Letmd1, Lipa, Map2k1, Mcee, Mlycd,
Mmut, Mpc1, Mpc2, mt-Atp6, mt-Atp8, mt-Nd1, mt-Nd2, mt-Nd3, mt-Nd4, mt-Nd4l, mt-Nd5, mt-Nd6, Mthfd1, Myc, Nadk, Nadsyn1, Nampt, Naprt, Ndufa1, Ndufa10, Ndufa11, Ndufa12, Ndufa13, Ndufa2, Ndufa3,
Ndufa5, Ndufa6, Ndufa7, Ndufa8, Ndufa9, Ndufab1, Ndufb1, Ndufb10, Ndufb11, Ndufb2, Ndufb3, Ndufb4, Ndufb5, Ndufb6, Ndufb7, Ndufb8, Ndufb9, Ndufc1, Ndufc2, Ndufs1, Ndufs2, Ndufs3, Ndufs4, Ndufs5, Ndufs6,
Ndufs7, Ndufs8, Ndufv1, Ndufv2, Ndufv3, Nme1, Nme2, Nme3, Nme4, Nme5, Nme6, Nme7, Nme9, Nmnat1, Nmnat2, Nmnat3, Nmrk1, Nmrk2, Nppa, Nppb, Nppc, Npr1, Npr2, Npr3, Nt5e,
Ntsr1, Nudt2, Oas1a, Oasl2, Ogdh, Ostn, Paics, Pank1, Pank2, Pank3, Pank4, Papss1, Papss2, Parp1, Pcca, Pdha1, Pdha2, Pdhb, Pdhx, Pdk1, Pdk2, Pdk3, Pdk4, Pdp1, Pdpr,
Pfas, Pgk1, Pgm2, Pid1, Pnp, Pnp2, Ppara, Ppat, Ppcdc, Ppcs, Prkn, Prps1, Prps1l3, Prps2, Prpsap1, Prpsap2, Ptger2, Ptger3, Ptger4, Pth2, Qprt, Rd3, Sdha, Sdhb, Sdhc,
Sdhd, Shmt1, Sirt4, Slc25a12, Slc25a13, Slc25a16, Slc25a42, Slc25a51, Slc4a7, Snca, Sphk2, Spp1, Stat3, Stoml2, Tafazzin, Tgfb1, Tk2, Tmsb4x, Tpk1, Trem2, Vcp, Vdac1

Gene list: GOBP_PURINE_CONTAINING_COMPOUND_BIOSYNTHETIC_PROCESS
purine-containing compound biosynthetic process
Exact source: GO:0072522
